microRNA set: PARVA
Species: Homo sapiens
Database: miEAA, miRTarBase mature

microRNAs (15):
- hsa-miR-888-5p
- hsa-miR-4485-5p
- hsa-miR-3160-5p
- hsa-miR-633
- hsa-miR-5195-5p
- hsa-miR-660-3p
- hsa-miR-483-3p
- hsa-miR-24-2-5p
- hsa-miR-24-1-5p
- hsa-miR-1272
- hsa-miR-1322
- hsa-miR-631
- hsa-miR-1-3p
- hsa-miR-5193
- hsa-miR-3661
